# zopiclone

Organism: Rattus norvegicus
Source: DrugCentral

Targets (16):
- Gabrg2 (gamma-aminobutyric acid type A receptor subunit gamma 2): pIC50 7.54; ion channel
- Gabrd (gamma-aminobutyric acid type A receptor subunit delta): pIC50 7.54; ion channel
- Gabrq (gamma-aminobutyric acid type A receptor subunit theta): pIC50 7.54; ion channel
- Gabrp (gamma-aminobutyric acid type A receptor subunit pi): pIC50 7.54; ion channel
- Gabra5 (gamma-aminobutyric acid type A receptor subunit alpha 5): pIC50 7.54; ion channel
- Gabrg3 (gamma-aminobutyric acid type A receptor subunit gamma 3): pIC50 7.54; ion channel
- Gabra1 (gamma-aminobutyric acid type A receptor subunit alpha 1): pIC50 7.54; ion channel
- Gabrb2 (gamma-aminobutyric acid type A receptor subunit beta 2): pIC50 7.54; ion channel
- Gabrb3 (gamma-aminobutyric acid type A receptor subunit beta 3): pIC50 7.54; ion channel
- Gabrg1 (gamma-aminobutyric acid type A receptor subunit gamma 1): pIC50 7.54; ion channel
- Gabra6 (gamma-aminobutyric acid type A receptor subunit alpha6): pIC50 7.54; ion channel
- Gabre (gamma-aminobutyric acid type A receptor subunit epsilon): pIC50 7.54; ion channel
- Gabra2 (gamma-aminobutyric acid type A receptor subunit alpha 2): pIC50 7.54; ion channel
- Gabra3 (gamma-aminobutyric acid type A receptor subunit alpha 3): pIC50 7.54; ion channel
- Gabrb1 (gamma-aminobutyric acid type A receptor subunit beta1): pIC50 7.54; ion channel
- Gabra4 (gamma-aminobutyric acid type A receptor subunit alpha 4): pIC50 7.54; ion channel
